TC71 BONE TenPx25
Homo sapiens, Enrichr library CCLE Proteomics 2020

Set type: proteins with high abundance in a cell line or tissue by mass spectrometry
Resource: https://portals.broadinstitute.org/ccle

Genes (867):
DAZAP1, CHCHD5, SAMD1, TMEM47, KLHL29, SWI5, ZNF691, CGA, TSPAN13, FANCE, RBMXL2, PKP1, CEP112, COL19A1, MRPL12, SOX6, CNTN1, POP7, LRP4, CCDC106, UGT3A2, RBMXL1, BCL11B, MPHOSPH10, RBM10,
COQ5, CEP164, STEAP2, IPO5, KPNA3, FKBP1B, CTBP1, GEMIN2, FNBP4, CSF2RA, ASB13, MBIP, EMG1, DCLRE1B, PLCB2, PRKAB2, DNAJC14, NAPG, WASHC3, KRABD3, ZNF839, DTX3, MYC, JPH1, GLA,
ITGB2, EPB41, OGG1, NPTX2, EIF3J, FLRT2, SHF, RAP1GAP, ADAMTS15, GFAP, CGREF1, RPLP2, TBKBP1, COL25A1, HNRNPUL2, FLT3, TREM1, MEX3A, SETD7, PHF20, SF3A1, ENPP3, CLMP, SLC34A2, PRDM1,
ADAM22, AEBP1, NAGA, EPHA8, MBD6, ZIC2, BHLHE22, LLPH, GRPEL1, PEX14, TEDC2, HMCN1, PCGF3, MMP13, ESPNL, CHCHD7, LRFN3, MAGED4, COL21A1, GPSM1, E2F5, ALYREF, KIF26A, PDGFRA, SLC38A4,
UTP14A, ZNF692, MSTN, HMGXB4, NDUFB1, EIF1AY, REXO4, POLDIP3, ALKBH2, EPHA5, DUS4L, ABHD13, ALDH1L2, PDE4A, PRTFDC1, AKIRIN1, IRS2, XPNPEP3, MRPL13, TMEM200A, SNRPD2, GASK1B, SUGP1, ZNF776, NDUFB11,
PLXDC2, ELK1, ZNF70, NKIRAS1, ZCCHC8, ZXDB, RARRES2, RUBCNL, MRPL40, ZNF668, ANKRA2, ZDBF2, TEAD2, EBF3, POU3F3, CEP44, PGM2L1, SSH1, PCGF6, NAA38, ZC3H13, UQCC4, WASF1, DYNLT1, TRIM46,
MRPL46, BCAS2, ATF7, TICRR, TM6SF1, MRPL2, UVSSA, WDR33, C9, CDC42EP5, FGF13, KPNA5, AMER2, TNFRSF13C, RWDD3, NDUFS8, SSU72, PIH1D1, ZNF813, ZNF710, BORCS5, TDRD3, ZNF436, RTN3, DCAF17,
C19orf25, CRLF1, DDI2, NDUFAF6, ENPEP, NXT2, FAT4, CHTF18, MGMT, CADM2, ERF, GAR1, PCDHGA10, KMO, AK3, MRPL15, POLR1H, KMT5A, PPP2R3B, NFATC4, CD86, CLEC2B, PCSK2, TOMM20, ZBTB32,
SH3GL3, FDX2, NAIF1, RRS1, SCAI, TOMM6, NDUFA8, LRP1, MTURN, TRERF1, CA14, TMEM65, ZFHX4, ZNF711, MEIOC, UNC5C, POU4F1, SF3B6, E2F2, ZNF841, MTRF1, ZNF747, PITX2, CALHM2, MRPL17,
FAM184B, LMO4, CRCP, ZCCHC14, ANGEL1, ZNF335, DDX4, RBM4, AKAP4, ANG, SEZ6L, CHN2, CD99, CC2D2A, PEX7, IQCE, TIMM13, SDK1, MED21, IGDCC4, ZMYM5, CPEB2, TGFB3, PMS2CL, CLN5,
PDCL, ARHGAP19, CWC15, ZMAT4, RMDN3, ADAM19, CDH8, NKX2-1, NDUFA5, CBR4, STX1B, ZNF296, VTA1, C7, FKBP11, TM2D3, ANKRD20A1, BANP, FBLN7, ARID1A, GAP43, LTBP4, NDUFV2, TULP4, RAB3IL1,
RNF128, CDC37L1, DCLRE1A, SEMA6B, MATN3, BRD7, MLLT10, LRP11, COX19, SLX9, RTN4RL2, TRMT44, EBNA1BP2, MYPN, SNRPF, ZNF302, ID3, RBMY1B, ZNF430, HOXC12, CPVL, HMBOX1, HTR2B, PPA2, SLIT2,
TSSC4, SYT4, KMT2D, SRSF12, CCDC154, GCSH, SULF1, FAM193A, TIMM22, TACO1, NAGS, JAKMIP1, WHRN, ATXN7L1, INVS, UTP23, ACOX2, ASPHD1, LIPT2, FAM234B, BDP1, GPRASP2, ACKR2, ANKRD16, MALSU1,
VCP, HEXD, RAC3, CHAC1, MXRA8, SPRYD3, PHF21A, FZD4, CLPP, DLG2, GAS1, ZC3H10, ZNF595, CRABP1, SF3B4, ZBTB12, EMILIN1, IL36G, MED22, TRIB3, SYN1, ABCA7, ZFP1, QTGAL, SPA17,
FBF1, TARDBP, PPP1R1A, ZNF74, KDSR, FOXD3, CDH10, C2CD4C, WTAP, ELOVL4, RNF7, RELT, VSTM2L, APOA4, XIRP1, CDC34, PRADC1, RTL6, PDCD2, SEC11C, NCOA5, BSCL2, PYGO1, ZNF579, ALX4,
IGSF21, MAPT, E4F1, PABPC4, TUSC1, CCDC82, SAGE1, SYT1, H1-2, N4BP2L2, HSPB6, YEATS2, PRSS21, ZNF703, LRRC4B, PIF1, BCL7C, PSMC4, ZNF771, PFN2, USH2A, NUDT14, WDR5B, HGS, EIF3F,
SKP1, TGFB1, REEP1, SH3RF3, LIFR, RNF141, LIN52, SOX8, MRE11, P4HTM, BSN, PTPDC1, WNK3, ZNF697, DLK1, SERPING1, ZNF275, LSM6, FAN1, GFRA2, LAMP5, RFNG, ID4, IFT43, ANKRD46,
MNX1, HDHD5, ERI3, BCAS4, NEGR1, ZNF566, ALKBH1, NOTCH2NLA, ANAPC10, DAPK2, DPY30, PLEKHG4B, HS6ST1, YAF2, RHPN1, PPP4R2, EGR1, LMO3, HOXD13, TIAL1, C5, BCL2L2, BAHCC1, MRPL50, SSBP3,
FNDC1, BAG4, CNTLN, UTY, LRATD2, CNBP, PRR3, ZNG1B, F8A1, NLGN4X, RADX, MED28, PSMA1, IPMK, ZNF777, DTD2, CROCC, ZDHHC21, PWP1, SH2D5, XAGE1A, NUDT10, EXOSC5, CECR2, POLR1D,
RLBP1, EMILIN3, AKAP7, ZNF100, RASA4, NUDT15, MEIS2, SNRPG, TATDN1, EEF1AKMT2, ANAPC11, ARMCX5, HSCB, CLTA, MPND, LY6K, PYURF, L3MBTL3, PPP3R1, COX11, NR0B1, STMN4, MLST8, LSAMP, ZNF704,
RING1, PZP, DLX1, MAX, ARSG, RIDA, E2F6, NOS1, STARD13, PPIL1, FHAD1, DNAH6, PDSS1, ARPP21, PNMA8A, ITSN1, BICRAL, NUP43, PTMA, NOP16, DMAC2, TRIM67, STEAP1, PTPRS, NABP2,
RTN4R, CSTF1, SHROOM4, ADAMTS4, HNRNPF, MERTK, TOMM22, CBR3, MYG1, UQCC2, RHOH, MRPL49, NDUFS6, POU3F1, ENDOG, ULBP1, RBMXL3, EBF1, VAMP3, INO80D, PCDH10, AEBP2, HNRNPU, ADAT2, MED8,
DNASE2, CSTF2, ACOT2, ZNF865, SURF6, NFE2L1, MRPS18A, BRWD3, OTX1, RAD21, KAT6B, ROBO2, PLA2G6, GSTA4, RPP25, QTRT1, H1-6, PMF1, SNX18, CHCHD4, LOXL1, PHYHD1, FBXO10, RCOR1, TNRC6C,
CCDC90B, GYG2, CBY1, CIBAR1, POLE4, PCMTD2, ARMCX4, AGMO, TENT5A, CD248, FOXP1, ARHGAP17, RPL37, ZKSCAN5, PDGFD, WIPF3, EIF3I, ZIC5, GTF3C6, CAPRIN1, ZNF580, ODF2L, SALL2, ATP5ME, NACA4P,
LATS2, EAF2, LCA5, HOOK1, CMC1, RBM11, ZNF33A, FSBP, PTPN13, CDH12, SCGN, REX1BD, MED13, AURKAIP1, ZNF532, TGS1, SAMD11, ITM2A, MLH3, RPLP1, SGSM1, NUCLEOLIN, PPFIA3, ZNF213, PHOSPHO1,
GLI2, RSAD1, G3BP2, UBQLN3, GLT8D2, PRRC2A, NTN1, SMARCC1, ATXN7L3B, POLR1C, GSTM4, ZNF627, NDN, RCC1, GEMIN6, WDR89, IFT46, NELL2, ERH, CLDN2, FCGRT, PRMT6, CDH11, ZFX, ELAVL3,
BASP1, CTDSP2, GSTM2, MRPL53, LMF1, DUSP19, PSMA5, ARL15, HYLS1, UBE2G2, PADI2, CALM2, CCDC137, GAREM1, GLG1, ASXL3, DLX2, HPDL, ITM2C, MRPL57, C6orf89, ABCA5, GRP, CEP85L, FHL3,
POLR2L, PGAM2, RGS18, USP27X, THOC7, LEO1, UBL7, EFNB1, ADO, MRNIP, FDX1, PRF1, XTBD1, PSG3, HNRNPR, RBM45, DNAJC12, FOXD2, BMERB1, DLX6, RPSA, MRPS31, CEP290, GLO1, ITIH3,
MACROH2A2, LATS1, NUDT11, LRP6, ZNF423, PAPPA, DCAF12L1, NOL3, PGAP1, SLC22A17, SFR1, PDGFRB, THOC6, SNRNP40, TLNRD1, PRKCG, TRAK2, MRPL38, MRPL52, LRCH2, PJA1, CLEC11A, RGL1, NKX2-2, FAM50B,
PEX5L, GRK5, TRNAU1AP, CYP4F22, LRFN4, OTX2, PPP1R9B, ITIH4, IFNAR2, NEK2, SKIC8, ENPP1, DYNC2H1, SMIM19, SLC1A4, NAP1L5, CADPS2, STXBP4, CBX4, SNPH, ARL2, LAMA2, HNRNPK, CACNA2D2, HNRNPA1,
ZNF518A, HNRNPL, NDUFAB1, DCHS1, UBXN7, ZMYM2, PNMA2, SAR1A, CDO1, VPREB1, MRI1, H1-4, TRMO, ABITRAM, POLR2D, PRKCB, BNC2, HOXD8, MRPS28, HOXA13, COL16A1, ALG13, SFPQ, SF3A3, NEO1,
VWDE, TMEM119, SS18, LIN28A, ING5, ZNF239, PRRX1, RAB33A, SNX7, GADD45GIP1, PSMC3, VWF, RBAK, ATF7IP2, SSBP4, SNU13, NCBP2, PLEKHG4, AGA, CPEB3, SOBP, PPT1, PAX6, C18orf32, RPS6,
TMEM163, ZNF260, RAVER2, NAB2, SF3B2, KHSRP, CNIH1, BAG2, CBLL1, SEPTIN5, PEX19, MUC19, HOXD11, RGS17, USP31, ADGRG2, TAF4B, TUBD1, ZNF358, ZNF581, ISL2, NHP2, CEP57L1, SAP18, DIXDC1,
TIAM2, EXOSC1, PCDHB16, PRDM11, TYSND1, JPH2, CLSTN2, EPHA3, DAB1, PCDHB11, ZNF587B, ANKRD36C, ZFP90, MRPL42, PAX9, ARSI, JAKMIP2, TGIF2, RGPD2, EPHA10, MPPED2, PCDHGC3, NRGN, FOXC2, NCKAP5,
SAT2, DNAH12, IFT52, SV2B, PPM1E, HTATSF1, TENT4A, EXOSC8, UNC5B, NTNG1, SUGT1, TMT1B, SELENOF, ANKRD31, SMARCE1, NPM3, MIX23
